Organism: Homo sapiens
Source: Enrichr library GO Biological Process 2026
Set type: genes annotated to a Gene Ontology biological process
Resource: http://www.geneontology.org/

Genes (37):
ADD1, ADD2, AIF1, AIF1L, BAIAP2, BAIAP2L1, BAIAP2L2, CALD1, CORO1B, DMTN, DPYSL3, EPS8, ESPN, ESPNL, EZR, FAM107A, FSCN1, FSCN2, FSCN3, HSP90B1, ILK, LCP1, LIMA1, LIMD2, LIMS1,
MICAL1, MYO1B, NEDD9, PARVA, PAWR, PDXP, PLS1, PLS3, RHOD, SHROOM1, SHROOM2, USH1C

Gene set: Actin Filament Bundle Assembly (GO:0051017)
